Sec61 translocon complex (GO:0005784)
Homo sapiens, miEAA, GO Annotations indirect mature

microRNAs (180):
hsa-let-7b-5p, hsa-let-7c-5p, hsa-let-7f-5p, hsa-miR-1-3p, hsa-miR-10a-3p, hsa-miR-1208, hsa-miR-1229-3p, hsa-miR-1233-5p, hsa-miR-1247-5p, hsa-miR-1251-5p, hsa-miR-1253, hsa-miR-1276, hsa-miR-128-3p, hsa-miR-129-5p, hsa-miR-1291, hsa-miR-130a-3p, hsa-miR-130a-5p, hsa-miR-130b-3p, hsa-miR-132-3p, hsa-miR-1323, hsa-miR-1324, hsa-miR-133a-3p, hsa-miR-135a-3p, hsa-miR-138-1-3p, hsa-miR-148a-3p,
hsa-miR-148b-3p, hsa-miR-152-3p, hsa-miR-153-5p, hsa-miR-15a-5p, hsa-miR-15b-5p, hsa-miR-16-2-3p, hsa-miR-16-5p, hsa-miR-181a-2-3p, hsa-miR-182-5p, hsa-miR-187-5p, hsa-miR-18a-5p, hsa-miR-18b-5p, hsa-miR-193b-3p, hsa-miR-194-3p, hsa-miR-195-3p, hsa-miR-195-5p, hsa-miR-19a-3p, hsa-miR-19b-3p, hsa-miR-20b-3p, hsa-miR-211-3p, hsa-miR-216b-5p, hsa-miR-218-5p, hsa-miR-219a-2-3p, hsa-miR-221-3p, hsa-miR-222-3p,
hsa-miR-2276-5p, hsa-miR-2278, hsa-miR-23a-3p, hsa-miR-23b-3p, hsa-miR-23c, hsa-miR-26b-5p, hsa-miR-27a-3p, hsa-miR-27b-3p, hsa-miR-301a-3p, hsa-miR-301b-3p, hsa-miR-30a-3p, hsa-miR-30a-5p, hsa-miR-30b-5p, hsa-miR-30c-1-3p, hsa-miR-30c-2-3p, hsa-miR-30c-5p, hsa-miR-30d-3p, hsa-miR-30d-5p, hsa-miR-30e-3p, hsa-miR-30e-5p, hsa-miR-3120-3p, hsa-miR-3126-5p, hsa-miR-3127-5p, hsa-miR-3129-3p, hsa-miR-3137,
hsa-miR-3143, hsa-miR-3146, hsa-miR-3150b-3p, hsa-miR-3166, hsa-miR-324-5p, hsa-miR-328-3p, hsa-miR-331-3p, hsa-miR-335-3p, hsa-miR-335-5p, hsa-miR-34a-3p, hsa-miR-34a-5p, hsa-miR-34c-5p, hsa-miR-3529-3p, hsa-miR-3658, hsa-miR-3666, hsa-miR-3675-3p, hsa-miR-383-3p, hsa-miR-3942-5p, hsa-miR-423-5p, hsa-miR-424-5p, hsa-miR-4251, hsa-miR-4270, hsa-miR-4286, hsa-miR-4295, hsa-miR-4311,
hsa-miR-4328, hsa-miR-4436b-3p, hsa-miR-4441, hsa-miR-4468, hsa-miR-4482-3p, hsa-miR-4495, hsa-miR-449a, hsa-miR-449b-5p, hsa-miR-4510, hsa-miR-4524a-5p, hsa-miR-4524b-3p, hsa-miR-4524b-5p, hsa-miR-4539, hsa-miR-454-3p, hsa-miR-4632-5p, hsa-miR-4703-5p, hsa-miR-4704-3p, hsa-miR-4719, hsa-miR-4724-5p, hsa-miR-4735-3p, hsa-miR-4784, hsa-miR-488-5p, hsa-miR-497-5p, hsa-miR-503-5p, hsa-miR-5094,
hsa-miR-513a-5p, hsa-miR-513b-5p, hsa-miR-517-5p, hsa-miR-518a-5p, hsa-miR-527, hsa-miR-539-5p, hsa-miR-543, hsa-miR-548o-3p, hsa-miR-548v, hsa-miR-551b-5p, hsa-miR-5580-3p, hsa-miR-5583-5p, hsa-miR-5586-3p, hsa-miR-5586-5p, hsa-miR-5692a, hsa-miR-570-3p, hsa-miR-583, hsa-miR-589-5p, hsa-miR-593-5p, hsa-miR-6127, hsa-miR-6129, hsa-miR-6130, hsa-miR-6133, hsa-miR-615-3p, hsa-miR-633,
hsa-miR-642b-5p, hsa-miR-646, hsa-miR-6501-3p, hsa-miR-6504-3p, hsa-miR-6507-5p, hsa-miR-656-3p, hsa-miR-6731-5p, hsa-miR-6735-5p, hsa-miR-6754-5p, hsa-miR-6760-5p, hsa-miR-6770-5p, hsa-miR-6775-3p, hsa-miR-6778-5p, hsa-miR-6788-5p, hsa-miR-6802-3p, hsa-miR-6834-5p, hsa-miR-6838-5p, hsa-miR-6851-3p, hsa-miR-6875-5p, hsa-miR-6878-5p, hsa-miR-6879-5p, hsa-miR-7158-3p, hsa-miR-7159-3p, hsa-miR-759, hsa-miR-7843-5p,
hsa-miR-7845-5p, hsa-miR-8085, hsa-miR-877-3p, hsa-miR-922, hsa-miR-95-5p
